Lymphoma_Qiu03_42genes
Homo sapiens, GeneSigDB

Table 1 General ALL markers; A total of 39 genes  among which four were unknown  were expressed in every malignant Acute Lymphoblastic Leukemia case studied  in a range between 2.5-300-fold over the expression detected in normal B lymphocytes

Tissue: Lymphoma
Study organism: Human
Platform: Custom cDNA Array
Source paper: PMID 12970791, Table11

Genes (21):
ANAPC5, ANXA1, ATM, BCCIP, CCT5, CCT8, CLK4, CRYBG1, CSRP2, ECT2, ELF1, ETS2, FBXO8, HGF, HSPA8, MEF2C, RUNX1, TERF2, TRIM5, UBE2G2, UBE2V1
